L-cystine transport
Aspergillus nidulans FGSC A4, Gene Ontology annotations

The directed movement of L-cystine (also known as dicysteine) into, out of or within a cell, or between cells, by means of some agent such as a transporter or pore.

Identifier: GO:0015811
Parent terms: is a sulfur amino acid transport; is a neutral amino acid transport; is a L-amino acid transport; is a modified amino acid transport
Aspect: biological process
Evidence codes: IEA electronic annotation

Genes annotated directly (1):
- ANIA_00275 (putative L-cystine transporter): involved in, IEA
